Organism: Homo sapiens
Source: Harmonizome dataset PFOCR Pathway Figure Associations 2024
Set type: pathway
Association: protein-pathway associations extracted from figures in published literature
Measurement: association by literature curation

Genes (14):
- ATR (ATR checkpoint kinase)
- CDK1 (cyclin dependent kinase 1)
- APC (APC regulator of Wnt signaling pathway)
- SSBP1 (single stranded DNA binding protein 1)
- CDH1 (cadherin 1)
- CDK2 (cyclin dependent kinase 2)
- CDK4 (cyclin dependent kinase 4)
- E2F5 (E2F transcription factor 5)
- E2F4 (E2F transcription factor 4)
- WEE1 (WEE1 G2 checkpoint kinase)
- SIRT1 (sirtuin 1)
- CDK6 (cyclin dependent kinase 6)
- GSK3A (glycogen synthase kinase 3 alpha)
- ATM (ATM serine/threonine kinase)

Gene list: PMC10973673__F1
Crosstalk between non-coding RNAs and cell-cycle events: A new frontier in cancer therapy (Pathway Figure Optical Character Recognition, )
Study: PMC10973673
Link: https://pfocr.wikipathways.org/figures/PMC10973673__F1.html
